fibroblast growth factor receptor binding
Macaca mulatta, Gene Ontology annotations

Binding to a fibroblast growth factor receptor (FGFR).

Identifier: GO:0005104
Synonyms: FGF receptor binding; FGFR binding
Parent terms: is a growth factor receptor binding
Child terms with annotated genes: type 1 fibroblast growth factor receptor binding (3); type 2 fibroblast growth factor receptor binding (4)
Aspect: molecular function
Evidence codes: IBA biological aspect of ancestor; IEA electronic annotation

Genes annotated directly (1):
- FRS2 (fibroblast growth factor receptor substrate 2): enables, IEA; IBA

Genes annotated directly: enables, IBA; IEA (6):
KL, FGF5, FGF19, FGF21, FRS3, FGF1

Genes annotated directly: enables, IBA (8):
- FGF4 (fibroblast growth factor 4)
- FGF16 (fibroblast growth factor 16)
- FGF20 (fibroblast growth factor 20)
- FGF22 (fibroblast growth factor 22)
- FGF3 (fibroblast growth factor 3)
- FGF2 (fibroblast growth factor 2)
- FGF6 (fibroblast growth factor 6)
- FGF9 (fibroblast growth factor 9)

Genes annotated directly: enables, IEA (6):
FLRT2 FGF10 FGF23 KLB FLRT1 FLRT3

Further genes annotated to more specific terms (3):
- FGF7 (fibroblast growth factor 7)
- FGF8 (fibroblast growth factor 8)
- FGF18 (fibroblast growth factor 18)
